reactive oxygen species metabolic process
Mus musculus, miEAA, miRPathDB GO Biological process mature

microRNAs (6):
mmu-miR-133b-3p, mmu-miR-2861, mmu-miR-125b-2-3p, mmu-miR-1960, mmu-miR-142a-5p, mmu-miR-3062-5p
